Organism: Mus musculus
Source: Gene Ontology annotations
Aspect: biological process
Further genes annotated only to more specific terms: 433
Evidence codes: IDA direct assay; IMP mutant phenotype; ISO sequence orthology; ISS sequence or structural similarity; NAS non-traceable author statement

Genes annotated directly (16):
- Atp7a (ATPase, copper transporting, alpha polypeptide): acts upstream of or within, IMP (positively regulates catalytic activity; has input Pam) PMID:12488345; IMP (positively regulates catalytic activity; has input Lox) PMID:14140; IMP (positively regulates catalytic activity; has input Sod3) PMID:16371425; IMP (positively regulates catalytic activity; has input Lox) PMID:20889; 1 more
- Azin2 (antizyme inhibitor 2): involved in, IDA PMID:24967154
- B3gat3 (beta-1,3-glucuronyltransferase 3): involved in, ISS; ISO
- Bcas3 (BCAS3 microtubule associated cell migration factor): involved in, ISS; ISO
- Bcl2 (B cell leukemia/lymphoma 2): acts upstream of or within, IMP (positively regulates catalytic activity) PMID:17382917
- Btg1 (BTG anti-proliferation factor 1): involved in, NAS PMID:14734530
- Cav1 (caveolin 1, caveolae protein): acts upstream of or within, IMP (positively regulates catalytic activity; has input Mmp2) PMID:17349656
- Cib1 (calcium and integrin binding 1): involved in, IMP PMID:17975111
- Fgfr4 (fibroblast growth factor receptor 4): involved in, ISS; ISO
- Myc (Myc proto-oncogene, bHLH transcription factor): acts upstream of or within, IMP (positively regulates catalytic activity; has input Mmp2) PMID:17382917
- Nr4a2 (nuclear receptor subfamily 4, group A, member 2): acts upstream of or within, IMP (positively regulates catalytic activity; has input Th) PMID:11517332
- P2rx7 (purinergic receptor P2X, ligand-gated ion channel, 7): acts upstream of or within, IMP (positively regulates catalytic activity) PMID:14761980
- Phactr4 (phosphatase and actin regulator 4): involved in, IDA PMID:17609112
- Pik3cg: acts upstream of or within, IMP PMID:23008439
- Slc37a4 (solute carrier family 37 (glucose-6-phosphate transporter), member 4): acts upstream of or within, IMP (positively regulates catalytic activity) PMID:17588937
- Wnt9b (WNT family member 9B): acts upstream of or within, IMP PMID:19543268

Genes annotated directly: involved in, ISO (8):
- Clps (colipase, pancreatic)
- Npm2 (nucleophosmin/nucleoplasmin 2)
- Npm1 (nucleophosmin 1)
- Cdc42 (cell division cycle 42)
- Stx4a (syntaxin 4A (placental))
- Hspa8 (heat shock protein family A (Hsp70) member 8)
- Sod1 (superoxide dismutase 1, soluble)
- Ngb (neuroglobin)

GO term: positive regulation of catalytic activity
Any process that activates or increases the activity of an enzyme.
Identifier: GO:0043085
Synonyms: positive regulation of enzyme activity; up regulation of enzyme activity; up-regulation of enzyme activity; upregulation of enzyme activity
Parent terms: is a positive regulation of molecular function; is a regulation of catalytic activity
Child terms with annotated genes: positive regulation of cyclase activity (27); positive regulation of deoxyribonuclease activity (1); positive regulation of kinase activity (228); positive regulation of helicase activity (2); positive regulation of hydrolase activity (146); positive regulation of lyase activity (25); positive regulation of ligase activity (4); positive regulation of oxidoreductase activity (30); positive regulation of ubiquitin-protein transferase activity (9); positive regulation of deacetylase activity (1); positive regulation of DNA-directed DNA polymerase activity (9); positive regulation of polynucleotide adenylyltransferase activity (1); positive regulation of DNA topoisomerase (ATP-hydrolyzing) activity (3); positive regulation of glycogen (starch) synthase activity (3)
